# skov3

Organism: Homo sapiens
Source: Harmonizome dataset GeneRIF Biological Term Annotations
Set type: biological term
Association: gene-biological term associations from literature-supported statements describing functions of genes
Measurement: association by literature curation

Genes (59):
MIRLET7A1, PGRMC2, CDK2, OSM, BCL9, DNAJC15, BECN1, MMP2, HPSE, CRK, ITGB3, VEGFA, BCL2L1, ESR2, SKP2, IFNG, ERBB4, FOXM1, HBEGF, CDH1, MMP24, HSP90AA1, BBC3, RHOA, SNAI1,
CRKL, HGF, MIR30C2, STAT3, MAP3K11, THEMIS2, STUB1, DOCK1, FASN, SNAI2, MACROD1, B2M, ROBO4, CENPW, TP53, ERBB2, MCL1, PARP1, CXCR4, MUC13, MIR200A, TPT1, ACTA1, RAC1, CDK4,
VAV1, CXCL12, HIF1A, CCNA1, MUC16, BAX, PGRMC1, ABCB1, MIR212
